Organism: Homo sapiens
Source: Enrichr library Rummagene signatures
Set type: gene sets mined from supplementary tables of open-access papers
Resource: https://rummagene.com/

Labelled up (58):
MAP2K4, PDGFB, CXCL11, SPON1, CCL11, CCL4L1, BMPR1A, GFAP, TIMP1, BCAN, CKM, OLR1, SAA1, IGFBP2, PRL, PRSS3P2, GFRA1, EPO, RETN, NPPB, CCL4, THBS2, AKT2, CTSD, CHI3L1,
SAA2, ICAM5, LDHB, ANGPT2, CCL25, CCL8, CCL28, PRSS3, TNFSF12-TNFSF13, RSPO3, ACY1, CA3, PRSS1, UNC5D, PRSS2, CCL4L2, CA6, TLR4, MDK, PLA2G2A, CXCL9, CCL5, CCL17, REG1B, IL33R,
CD177, H2AZ1, CCL13, REG1A, FRZB, CCL21, H2AC25, TNFSF12

Gene list: PMC8543878-12931 2021 1860 MOESM1 ESM.xlsx-Top 25 Up And down-Gene
Study: PMC8543878
